# autoimmune interstitial lung, joint, and kidney disease

Organism: Caenorhabditis elegans
Source: Alliance of Genome Resources disease annotations
Evidence codes: IEA electronic annotation

An autoimmune disease that is characterized by interstitial lung disease, inflammatory arthritis, and immune complex-mediated renal disease and that has material basis in heterozygous mutation in the COPA gene on chromosome 1q23.

Associated genes (1):
- copa-1 (Coatomer subunit alpha): implicated via orthology, IEA based on COPA (Hsa), Copa (Mmu)

Identifier: DOID:0081242
Synonyms: AILJK; autoimmune interstitial lung disease-arthritis syndrome; autoinflammation and autoimmunity, systemic with immune dysregulation; COPA-RELATED CONDITION; COPA syndrome
Parent terms: is a autosomal dominant disease; is a interstitial lung disease; is a autoimmune disease; is a kidney disease; is a primary immunodeficiency disease; is a arthritis
